# Endothelial cell, Bone marrow, Colorectal Cancer

Organism: Homo sapiens
Source: CellMarker 2.0
Tissue: Bone marrow
Condition: Colorectal Cancer

Marker genes (1):
- PECAM1 (platelet and endothelial cell adhesion molecule 1): reported as CD31; experiment (PMID 35422106)

Cell Ontology: CL:0000115
Papers: Membrane marker selection for segmenting single cell spatial proteomics data. Nature communications 2022 (PMID 35422106)
